cell surface toll-like receptor signaling pathway
Canis lupus familiaris, Gene Ontology annotations

The series of molecular signals initiated by a ligand binding to a cell surface pattern recognition receptor (PRR) of the toll-like family.

Identifier: GO:0140895
Synonyms: cell surface TLR signaling pathway
Parent terms: is a cell surface pattern recognition receptor signaling pathway
Child terms with annotated genes: toll-like receptor 2 signaling pathway (4); toll-like receptor 4 signaling pathway (19); toll-like receptor 5 signaling pathway (2)
Aspect: biological process
Evidence codes: IEA electronic annotation

Genes annotated directly (1):
- RIPK2 (receptor interacting serine/threonine kinase 2): involved in, IEA

Further genes annotated to more specific terms (22):
CD14, TLR4, ECSIT, S100A14, IRAK2, LY96, PRKCE, TLR5, TIRAP, TRIL, RELA, IRF3, AP3B1, RAB11FIP2, TNIP2, PIK3AP1, TLR2, MYD88, NFKBIA, IRAK1, CHUK, OAS1
